Disease: combined oxidative phosphorylation deficiency 46
Species: Xenopus laevis
Database: Alliance of Genome Resources disease annotations
Description: A combined oxidative phosphorylation deficiency that has material basis in homozygous or compound heterozygous mutation in the MRPS23 gene on chromosome 17q22.
Identifier: DOID:0112115
Synonyms: COXPD46; MRPS23-related condition
Parent terms: is a autosomal recessive disease; is a combined oxidative phosphorylation deficiency
Evidence codes: IEA electronic annotation

Associated genes (2):
- mrps23.L (mitochondrial ribosomal protein S23 L homeolog): implicated via orthology, IEA based on MRPS23 (Hsa)
- mrps23.S (mitochondrial ribosomal protein S23 S homeolog): implicated via orthology, IEA based on MRPS23 (Hsa)
